Organism: Homo sapiens
Source: Harmonizome dataset GO Biological Process Annotations 2015
Set type: biological process

Genes (7):
PTEN, USP2, CIART, NPAS2, NAGLU, ID2, MTA1

Set: locomotor rhythm
The rhythm of the locomotor activity of an organism during its 24 hour activity cycle. (Gene Ontology, GO_0045475)
Link: http://amigo.geneontology.org/amigo/term/GO:0045475
